Phenotype: iris
Species: Danio rerio
Database: ZFIN single-gene phenotypes, by affected structure or process
Description: Multi-tissue structure that consists of pigmented stroma and is connected to a sphincter muscle and a dilator muscle which open and close the pupil located in the center of the iris.
Identifier: ZFA:0001238
Synonyms: irises
Parent terms: is a anatomical entity; is a multi-tissue structure; part of anterior segment eye
Child terms with annotated genes: iris blood vessels (1); iris stroma (4); argentum (112); iris melanophore layer (343)
Aspect: zebrafish anatomy
Further genes annotated only to more specific terms: 388

Genes whose perturbation gives this phenotype (11):
- brs: (decreased thickness) brs<b2/b2> (AB) ZDB-PUB-041130-5
- surf1 (SURF1 cytochrome c oxidase assembly factor): (elongated) surf1<cri1/cri1> ZDB-PUB-230217-33
- pitx2 (paired-like homeodomain 2): (hypoplastic) pitx2<mw709/mw709> ZDB-PUB-180306-7; (ventral region morphology) pitx2<mw709/mw709> ZDB-PUB-180306-7; (morphology) pitx2<sny7/sny7> (AB/TU) ZDB-PUB-160615-2; 5 more
- abcb6a (ATP binding cassette subfamily B member 6 (LAN blood group) a): (perforate) WT + MO2-abcb6a ZDB-PUB-120111-26
- yob: (decreased size) yob<ty44d/ty44d> ZDB-PUB-970210-33; (decreased size) yob<tk13/tk13> ZDB-PUB-970210-33; (decreased size) yob<tc251/tc251> ZDB-PUB-970210-33
- unm_t32234: (closed) unm_t32234<t32234/t32234> ZDB-PUB-101122-13
- serpine3 (serpin peptidase inhibitor, clade E (nexin, plasminogen activator inhibitor type 1), member 3): (shape) serpine3<cbg17/cbg17> (AB) ZDB-PUB-220622-66; (notched) serpine3<cbg17/cbg17> (AB) ZDB-PUB-220622-66; (notched) serpine3<cbg18/cbg18> (AB) ZDB-PUB-220622-66; 1 more
- bmp7b (bone morphogenetic protein 7b): (increased diameter) bmp7b<zf3599/zf3599> ZDB-PUB-220405-18; (increased ratio eye) bmp7b<zf3599/zf3599> ZDB-PUB-220405-18
- cpamd8 (C3 and PZP like alpha-2-macroglobulin domain containing 8): (angle cornea) WT + CRISPR2-cpamd8 + CRISPR3-cpamd8 ZDB-PUB-200422-75; (angle cornea) WT + CRISPR4-cpamd8 + CRISPR5-cpamd8 ZDB-PUB-200422-75
- ptch1 (patched 1): (increased size) ptch1<tj222/tj222> (AB) ZDB-PUB-091023-59
- lrp2a (low density lipoprotein receptor-related protein 2a): (concave) lrp2a<mw90/mw90> ZDB-PUB-190830-6
